Human mastadenovirus F penton base (gene: L2)
Homo sapiens, Enrichr library Virus-Host PPI P-HIPSTer 2020

Set type: human proteins that interact, or are predicted to interact, with a virus or viral protein
Resource: http://phipster.org/

Genes (20):
BAG3 BRCA1 CEP55 ESR1 FN1 GRB2 RB1 RBL1 RBL2 SFN SRC STAT3 TNIP2 VHL YWHAB YWHAE YWHAG YWHAH YWHAQ YWHAZ
